# 16207381-Table1Sa

Organism: Homo sapiens
Source: Harmonizome dataset GeneSigDB Published Gene Signatures
Set type: PubMedID
Association: gene-PubMedID associations by PubMedID of publication reporting gene signature
Measurement: association by data aggregation

Genes (2572):
SEC11C FAM50B PRTFDC1 FANCD2 OSBPL11 COL5A2 HIPK1 RABEPK HARS1 SLC16A3 MDH1 MCM3AP NKAPL WDR75 VTA1 VCP RPL36AL SLC6A15 SAP30BP FXN WDR48 SEC13 MFAP3L SEC24C ROR1
SNHG32 LGALS12 RPAP1 DHFR EIF5 G2E3 NAT10 LMOD1 NIPSNAP1 MLX LIG1 EIF4H GGCT GTF2E2 PRMT1 WWP1 CHST11 ANAPC11 PPRC1 RACK1 MRPL48 PIK3R2 ARMC8 PEX1 RAI14
CEP15 TNKS2 TM9SF3 TRAP1 PRDX2 DSEL PXN SEC61G CHMP5 DENR ZNF207 DENND5A NAA16 SLC17A9 DDX11 ACADM RGPD6 PFAS FGD1 DARS1 ERP29 SYF2 LAG3 TMEM258 ADGRL2
PUM3 ELOVL1 MARS1 AACS ANK3 LARS1 HTATSF1 CASD1 HOMER1 TRUB2 LSM6 MLF2 QRICH1 ABCB10 NUDT5 DKKL1 TIMM10 TCF19 HNRNPAB RHBDF1 MRPS27 HACD2 NDUFAB1 ELOVL5 MTFP1
TMCC3 VBP1 ZC3H7B SOX21 SETX OTUD5 ALS2 NBR2 SLC16A5 FAR2 ADSL RPRD1A UBE2D3 FN1 ATXN2L FBLIM1 CCDC51 PCCB VCL USP13 WNT3 GINS1 NMU PLCG1 SLC38A2
METTL14 DNAAF4 H1-0 WDR12 ALDH7A1 IGSF3 SNRPD2 ARHGEF18 EAPP GOLM1 TKT SCYL2 HSPA4 NAA50 SSR1 RAB3IP AKIRIN2 TRAFD1 EIF5B CDCA3 NR2F6 CLP1 RAD18 FN3KRP AFG2B
TRMU CNOT11 TCP1 TDP1 BICD2 TAF15 TRAPPC2 DNAJB11 PMEPA1 C6orf62 ARL17A UACA GRM5 FSTL1 ILF3 MDH2 MTOR EIF4E2 MMS19 XKR8 FJX1 HMGCS1 CPAP FARSB NUP205
KCTD10 ZNF267 NAALAD2 ZP2 EIF3C PRRC2C RAB3GAP1 RAB5A YWHAZ TSFM COLGALT1 TPX2 HMGCR STK36 ANKFY1 CHD1 VPS13C PLA2G10 TRA2A PRPF19 TEX10 RRS1 ACP1 CSNK1D MRPS12
WSB1 ATP5MC2 EFNA4 SNRK H2BC5 PANK2 EGLN3 ANKRD49 FDPS KRT18 SRI TENM4 RAB28 NDUFB5 SLC5A6 HNRNPC COG3 NAP1L1 MEIS3 TTF2 RRM1 KIF14 ANKRD7 RSF1 RRP1B
INTS9 SMS NET1 CUL1 MACROH2A2 GLB1 ETNK2 RAB1A GRIPAP1 ZNF277 ZWILCH PDSS2 MYEF2 UBXN1 MXRA7 KPNA4 CCND1 TCF7L1 PABPC4 PPIP5K2 CALM1 VCPKMT ATP5MJ EPHX3 VPS54
CSAD SLC2A10 LIN28A GCC1 HINT1 STRA13 APEX1 HOMER3 CCT5 SUPV3L1 LSM4 TAF5L CCT4 GDF3 HIKESHI TAF7 WDR1 PSMC2 RNF14 BCAP31 COA3 ANKRD17 CCR9 SLU7 IER3
SMARCA1 CTNNA1 CTRC TGFBR1 CCT2 PSMD1 COX4I1 SLC26A6 ASB3 VMP1 ZDBF2 MAPKAP1 SERPINB9 TSR1 NUSAP1 MAP4K3 COX7B NDUFS4 GMFB KDM7A YEATS2 ATP5PO ZNF219 PLBD1 MCM8
FADS2 OGFRL1 GLO1 ID1 MFAP2 MAGEF1 ECI2 DUT RGS10 RPS5 PLK4 MOB1B HSP90AA1 USP33 KIF20B IL11 PDK1 IFFO2 CEP57 OIP5 RPL35 MRPL35 SPECC1 RPL19 ZNF696
UBE2M RSU1 RANBP10 KPNA3 IGF2 HDGF GSTO1 SNX5 KPNA1 BCOR CAP1 PCNX1 EIF3M DHX32 TIMMDC1 MGAT2 TCTN3 CD79B ATP5PD WDR74 MCM10 LEMD3 SLC25A15 MRPL23 ADAM29
PRKAG3 PTPRK EIF2B2 ASPM SPTSSA VDAC3 PSMD7 ROBO1 CDC25C FAF2 NECAB1 FAM135A MTM1 PIGF UBA52 USP22 L3MBTL2 AGO2 IQGAP1 SMYD4 NR0B1 AURKAIP1 SNRPN CMPK1 CHD4
GORAB TTC19 AIMP2 AVEN MRPL32 NDUFA6 SLBP TRNAU1AP STAM RNF167 NAA35 ANAPC5 PA2G4 AP1AR RIF1 ITSN1 RNF122 AP3B1 BAZ1B RPS9 PRM1 PARL GOLGA3 DUSP5 ADPRM
CALR BMP4 RAB8B VASH2 PTPN12 SALL2 PMF1 HELLS ACTR6 PARK7 PDAP1 EWSR1 HK2 GTF3C4 HES1 NLGN4X CERS2 RPL18A SALL1 KHDC4 YBX1 H2AZ2 SMURF2 B4GALT3 DNAAF2
CBX3 MTMR2 KDM3B ENTREP1 ZNRD2 HSPA14 COL12A1 RRBP1 CUL4A CNOT6 LAMTOR1 CWC15 QTRT2 SLC25A24 ENOX2 IDH1 ACAT2 CHST6 FBXO42 BMP10 HMGN2 TFPI WBP1L SUMO3 SLAIN2
ZNF43 PFKP ZNF331 APLNR RBBP6 MNAT1 TOMM20 DTL KCNJ6 RGS2 PNPLA8 ITGB1BP2 PLEKHO1 PDHB RAD51AP1 ING3 ATP5F1A TMEM216 VAPA NIPA2 DVL2 HAS3 TLK1 GOLGA4 RPA1
LMO3 HYCC1 ARHGAP23 SUB1 ZNF608 KDM2B NUP155 MID1 CHRD MEX3C TRIM2 POMP EIF4G2 PPHLN1 EIF2B4 TACC3 PPWD1 AP3M1 P4HB AGL INTS10 RAB10 FLNC RAD21 RNMT
PDS5B KRT8 PAK2 NKRF PGM3 PAK1IP1 CCNT1 MMD RUFY3 SRSF6 ANP32A LYAR MRPL19 HMGB1 UBE2E3 RIC1 SACS CYP26A1 GTF3A PRODH RBM6 BACE2 NRM WASHC4 POLR2C
ZNF33A VAT1 TXLNG RAB11A CWC27 TARBP2 CLTA PROSER1 PTTG1 MFSD6 TBC1D23 UBE2G2 WDR4 TSBP1 C5AR2 TES NEK7 USP25 HMGA1 IPO5 FAM50A ATG4A MAD2L1BP ZNF45 AMOTL2
SLC39A14 RPIA HERC6 MRPS23 TEAD4 POLR3D NREP VASP CHRAC1 IL6 NASP CCDC150 PIM1 ZCCHC8 RYK P4HA1 FOXM1 ATP1B1 TP53I3 MRPL39 SRF LCOR PDGFA DDX10 ACIN1
SCAF4 SRSF5 MN1 SNRNP25 EXOSC10 TNFRSF8 EPRS1 ZFX S100PBP SERBP1 DNAJC1 IGFBP2 CSNK2A1 POLA2 DHX35 CANX LYZ PITX2 MIMS2 NDUFA1 OAZ2 TRAM1 UGGT1 PTGR1 MTERF2
HEXB LDHB TRAM2 TIA1 CENPK SETD3 PPCDC PRKAG1 ICMT TCERG1 TTC13 NDUFS3 ELF2 NOC2L RBM39 TGOLN2 SPATS2L DHX8 C2CD5 RBM22 RASA1 BCAR3 RNASEH2A E2F6 DPAGT1
TEDC1 RNF4 CA14 RPS21 SAR1A PEG10 PXMP4 CDC7 SACK1D SLC6A17 RPAP3 TRPV2 EXOSC7 TRIM33 PDIA3 NKAPD1 PSMA6 C9orf78 DUSP4 BPIFB4 NCK1 RPP40 FXYD5 LARP7 SC5D
MRPL17 CORO1C STIP1 FAM110B CIT CSK CLINT1 ADAM19 LRRC7 ACTR10 RPL18 TFPI2 PABPC1 PTK7 UBAP2 MTHFD1 PPAT EID3 MAPK9 PTGES2 NUP62CL PSMD11 MAP7D3 LAMP2 TFRC
METTL17 ACTL6A KDM5A ASNS MPP1 ZNF398 TUBB GCLC FNTA FEN1 MKLN1 DHCR24 RPS24 XRN2 RNF41 WDR3 HMGXB4 CHMP1B BEND3 LSM2 RPL13A DUSP12 RAP1GAP2 PAM16 STAMBP
GIGYF2 ST13 NACA2 PSIP1 EPHB3 CWF19L1 PRCC WBP11 MAPRE1 PARP8 HIF1A INTS12 MRFAP1 MARCHF7 MBTPS1 POLR3F GTF2I SDHAF3 COP1 LCK CALU PELO UPRT MAP2K3 CCDC91
THRAP3 ZFP28 FADD SDHD NUP37 MCL1 TRIP13 ATF4 MPRIP CENPE FKBP5 NCBP3 LAGE3 LYRM4 NUDT21 HNRNPU TOM1L1 HEMGN ARHGAP21 ANKRD39 CNN3 GPAM ALG5 WDR41 XBP1
GPD2 RPL36A F2RL1 BMP6 USP28 COPS7B MYC TENT4B TRRAP TMEM11 MDK TUFT1 SIRAL1 S100A11 CDC123 STON1-GTF2A1L INSIG2 ATP5MG GEMIN4 ZFAND5 CNMD ITM2C RINT1 TXNL1 MRPS24
RAD23B PFDN2 ALDH18A1 TGS1 CDC42SE1 PDCD10 PSMC3 FANCG BMP7 EIF1 HNRNPF NUDT9 TTPAL ALDH1A3 RAB9A CTNS MED29 KHSRP ATP6V0E1 FKBP4 RFX7 DDX31 MYO16 DDX55 CIAO1
ANAPC10 HPS3 MRPS2 MRPL42 ID3 NOLC1 MDC1 FBXO11 EEF1D STRBP DLG5 DUS4L MYCLP1 RUNX1T1 ZBTB33 SEMA3A RHOQ TPP2 FZD7 PCDHB5 HSP90AB1 RTL8A STC1 FUS RBMX2
DCPS TMSB10 AURKB TP53I11 ZMYM2 WDR33 CERT1 SERTAD2 CISD1 NDUFC2 ISG15 PTBP2 LSM3 CDK2 KCTD5 NDUFA12 NDUFA9 NFYA BRMS1 RRP15 ELP5 RBBP4 IDE SLC30A5 ALPL
NME2 NDUFB10 CPVL SLC25A10 TIMM23 EZR MARCKSL1 SAP18 SNRPA AEN ITGA5 TTC1 GEMIN6 C11orf58 ACTC1 PSMD3 GSR FGF13 LAMTOR5 TPK1 RAPGEF2 CEP128 ATXN10 ATG101 FASTKD3
CPSF7 TMED3 NOAZFP COPB2 RSAD1 FRAT2 SERPINB1 ORC1 ASXL1 OSGEP UBE2Q1 SLTM ANKRD28 CRAMP1 CST4 RPRD1B FBXO22 ABCF2 SMAP1 POLA1 COL18A1 LRRN1 HNRNPA0 SHROOM3 PFDN5
PROX2 CSNK1A1 UBE2Z SLC7A5 HIC1 CER1 SNAP23 TIGAR SMYD5 TSC1 PPP1CB GNAS IARS2 NAV2 STAU1 UNC93A RRM2 LIFR NDUFB4 FLAD1 WDR91 BTAF1 EPHA1 CWC25 CLPP
PLK1 ZNF117 ZNF419 RBMS1 PREP ADIPOR2 AFTPH TMED10 HTATIP2 TYMSOS SURF1 ARID2 CCT3 BTBD1 MTF2 MAPKAPK5 LYPLA1 HSPD1 MTHFD2 NEMP1 H2AX CTR9 DDX27 SEPTIN7 ZBTB44
KIF15 MAPK1IP1L POLR1G MANEA COL7A1 CKAP5 COMMD4 TNRC6B ATRX POLR2M THOC2 IFRD2 TALDO1 NUP107 ZNF75D B4GALT5 BOK NECTIN2 ARMC9 CKS1B DHCR7 NUCKS1 UBA5 PFDN4 JPT1
SDHB LMAN1 EIF3J RHOF MYL7 MFAP3 CFAP97 TRAPPC3 YES1 WDR76 TRIB1 DNMT1 DPP3 PUS1 WNT5B PHF21A ARSL RCL1 GAL DYNC2H1 DKC1 CACHD1 COPZ1 DEFA1B EED
EML1 PSMD8 IMMT PRPS1 CPSF4 FOXD1 SEC24A DDOST MYL4 MT1X PNP PABPN1 WRAP73 PGS1 ACSS3 PGAM1 RAB17 MAD2L2 PIM2 ZDHHC3 SLC75A1 RPN1 PDS5A KITLG ATF5
PSMB5 RPL12 POLR2D VEZF1 SMARCE1 PODXL TMED9 SCAMP1 CTSV PBRM1 VAMP8 NUAK1 HAUS6 SQLE FANCI ZNF212 RNF121 CHD1L ATG3 PHLDA1 PCBP1 SIRT1 GPBP1L1 NSD1 CCNC
RPL29 STYXL1 FERMT1 FBXO3 TNIK RCC1 RIOK2 EXOC2 MCRS1 RFWD3 NCLN SLC3A2 VAT1L DUSP14 COPS8 ELOA LPGAT1 PFN1 SMN1 NUDC PANK3 RTCB ANKRD36 NCKAP1 GNA11
SNIP1 SCN11A LZTS1 IRAK1 STRN3 RPL37A RAD51C RPP30 CES2 SH2D2A ARID4B PRR13 NAA25 MMP15 TMCO1 ERBB2 LARP1 DAD1 NVL SUV39H1 RPS23 RPA2 PPP1CA CD46 WDCP
GRB7 EPB41L2 PAAF1 EPS8L1 EIF2S1 POU5F1 CTBP2 EEF1B2 MTCH2 SEC23IP TAF4 MSMO1 E2F3 SLC25A5 VIM MRPL37 PHKA1 ADNP NUDT1 ZDHHC13 DNAJA1 NUP133 CDH3 MPHOSPH9 LTN1
CDC23 ATL2 EFL1 RPL36 ALG8 CDK1 HAND1 DLGAP5 CDT1 EP300 TWSG1 HLX PCID2 KNOP1 SNRPA1 PFDN1 HSPA5 BBS10 SLC16A1 PIF1 GNB1 PDE6C AIMP1 WDR5 HOMER2
ZHX2 AP1M2 TIMM8B PKP3 MIXL1 LDHA LGR4 GALE GPN3 DNAJB6 IFT74 CKAP2 TRMT1L HOXC4 ATP5MC3 PSMD4 BATF3 BGLAP MTHFS AP3S1 SNX6 DEF8 SCO1 FGFR3 PWP1
NXN HROB JMJD1C ZW10 CSRNP1 BLOC1S6 ENSA S100A13 TIMM9 CCNB2 PPP3CB EML4 YY1 ZNF684 SLC39A1 IFT70A NF2 ACTR2 SMC6 WNK3 PRDX3 CMAS SPRY2 EIF3D UQCRH
STK24 USO1 SH2D4A BRD8 GRAMD1A HCFC1 EXOSC9 PPAN ROCK1 PRPF4 TOMM22 POLB CHMP2A LRRC59 LMNB2 CTTN JTB CHML MAPK8 GMPS ERI1 RANGRF FGF4 CAND1 RCBTB1
SKP1 SLC52A2 EIF3F OLA1 ARPC2 TNFAIP8 ZSWIM6 PSMB2 TATDN2 CCZ1B HMGN3 SERPINH1 CDC14B KCTD9 SLCO3A1 PSMC5 TTC31 IMPDH2 CDC25B PSMB6 IK FKBP3 LRRC42 BUB3 METTL8
TMED2 ZBTB2 TRIP12 UBE2E1 TFCP2 DPH5 PJA1 PTBP1 BLTP1 PALD1 CD2AP BMPR1A GNAI3 PPP1R2C SPCS1 YAE1 PLEKHJ1 KNTC1 PHF5A SARS1 CARS1 THYN1 SNX12 BRF2 TMPRSS6
IGF2BP2 KIF5C PBX2 SLC25A4 COPS5 C14orf119 NOC3L BAG5 LRRC8E GNG10 NTN1 ATP5PB GTF2F1 MANF UBE3D PXDN CHTF18 ZDHHC18 COX7C MSANTD2 ZNF322P1 HSPBP1 USP47 ITGB3BP FAM174B
PKP1 THUMPD1 MYL6 PRDM7 NFAT5 PTGES3 TLCD3A SFTPA2 SUPT16H ZC3H4 RPS27 MAP9 SCD IDI1 GPR50 EEF2 CYTL1 UBL4A SLC25A6 PAPSS1 KDM3A KATNA1 EZH2 TFB2M CNKSR1
DBNDD2 SEPHS1 CNOT2 C7orf25 WDR18 POLR1E DRAP1 RBFA SOAT1 CCN1 SLC4A1 ZBTB3 ACTA1 E2F8 TUFM KPNB1 TBCE ZDHHC17 TUT7 AP2S1 UPP1 IBTK TRAF4 ERCC5 ARAF
EXOSC3 ZC3HC1 ABHD10 PSMA3 CST8 MCM7 CCDC39 FILIP1L NPM3 SIPA1L2 RPRM RAB35 RPL24 KLHL7 CEP152 EEF1A1 PTCH1 CPOX RPS10 WDR55 TOMM40 PSMB10 EIF4A1 BCL7B ZNF22
GBA1 SERF1A NUFIP2 INTS13 HDAC2 BHLHE40 FASTKD4 EIF4EBP1 HILPDA MFAP1 COPS4 NARS1 PTPN11 RHD NUP85 FARSA MED21 MAN2A1 GRK5 RNF20 POLR2F DTYMK RPS19 RPL7 MED13
PIP5K1A MAST2 PHF20L1 ARID3A KLHL18 AMMECR1 SNRNP35 PPP1R3B CLIC4 ADD3 PDHA1 APBB2 BMP2 SH3KBP1 XRCC3 POP1 ATP23 GPN1 CHMP2B LRP8 ME2 PARN CA2 BZW2 LYSMD3
SLX1B UFL1 ATAD3A HNRNPK SLC5A9 TRAPPC4 DSP NBAS RPL28 ZNF318 ANP32D USB1 HNRNPLL NHP2 GPHRB PARPBP ETV4 MRPL18 STARD7 WDR82 MIS18A LCMT1 TRIP4 LARP4 YAP1
CASP10 SEPTIN9 KLF7 HSPA8 ITGAV PRDX6 MCMBP UBXN2B NTHL1 AKAP17A SRRM2 GGPS1 GTF2B SRPK1 FBXO5 FBXL14 APLP2 ANKMY2 FAM204A YARS1 SESN1 LMAN2 AKAP1 SEMA6A GMNN
NT5C ADA SLC14A2 SCFD1 ZDHHC6 KARS1 HDAC1 PKM YWHAB ESPL1 MYL1 IWS1 FOXA2 TTC23 IFRD1 CWC22 PRICKLE4 ZNF80 KIAA1191 ADAMTS1 ANKRD1 TMEM263 FKBP11 RELB ZNF71
PRDX1 C1GALT1C1 GPC6 ENY2 TMBIM6 KIF1C LMNB1 PPM1A GTF2H4 PRR11 C8orf33 CDK4 PPP6C HELZ TUBA1B RPL10A JADE1 LBR ZNF302 OAZ1 PRPSAP2 EIF6 OTUD4 NCOR1 METTL1
CLK2 PICALM UBA6 TSR2 ZNG1B MKS1 BLOC1S4 KIF1B PPP2CA DIP2B FEM1B DDX50 ELOC EID1 UBE2K RPL14 PARP11 GDI2 GOLIM4 NPEPPS SLK MAIP1 MRPS30 PALLD IMPA1
SRSF2 ENTPD7 CDKN2A CD44 CLTC PABPC3 ASNSD1 VIRMA SLC38A1 SPC25 DENND10 MYO19 SLMAP SLFN12 PIGL RHBDF2 NDUFS6 FKBP1A EFNB2 HYPK TCEA1 PAXBP1 TFB1M WLS MACO1
FABP5 HMG20A DUSP10 APTX HNRNPA1 COQ3 CFL1 DAZAP1 WTAP DHX36 AKR1A1 BORA DPH1 NOL6 SLC25A11 RPS18 PRDX4 JARID2 BRPF1 CCT8 UHRF2 GAN ATP2B1 F8 TEFM
NOP16 CD200 MSL1 TRMO NCAPD3 EIF3B MAP4K4 ABCC1 FBL PRDM4 OARD1 RPL10 RMI1 SEC61A1 B3GNT7 ATP5PF CDC42 EIF3E MPDZ BIRC6 MKNK2 POLR1D IMP4 ZCCHC17 USP7
RPL9 CDC73 DBN1 PIGU NEFH FNDC3B YRDC GCFC2 RSL24D1 RNASEL STXBP3 KLF6 MICB PELI1 RO60 TRAPPC10 CCNE1 SRSF10 SCPEP1 SRP54 PHGDH KPNA2 MTERF3 PIR GLA
SPAG1 TIMM17B CPLX2 CIAPIN1 CNIH4 ICE2 ELP4 ITGB1 ZNF35 IVNS1ABP PSPC1 GLE1 TBCA CDC27 GAPDH DZIP3 YIPF1 NETO2 SLC9A8 PITPNC1 ABCF1 GPATCH8 OBI1 NDUFB11 TMEM14C
JUN TMEM123 CRABP2 TMEM160 MRPS31 C11orf24 NMI NOP10 EEF1G CRMP1 NOL9 NLGN1 FST USP46 AAMP IKBKE RBM15B NECTIN3 MAP10 NCOA4 TFDP1 RAB18 NKAP GLUD2 NUBP1
KATNBL1 DCTN2 COX5A SPIB FAM216A MED24 MEAF6 TMEM165 ANP32CP CDKN3 CDV3 APP G3BP1 SLC39A10 TASOR2 NCBP2 WASHC2C HNRNPL TRA2B CPSF6 ENTPD5 TIAL1 GJA1 P3H1 RTF1
CCND2 PTDSS1 PPP4R2 DUSP6 UQCR10 ZDHHC9 RAB38 ACVR2B PHF23 ADPRS RAB5C CCDC82 SLC35B1 TRH MPG RBM28 SEC11A MOG NKTR RBMX DDB2 ARL6IP1 MED13L GNL2 ELK1
KIF4A PHC1 CDK8 FOXJ3 TLK2 PBK DNAH11 KAT7 COG8 MIS18BP1 TFDP3 UBR7 RAC3 TJP2 PCDHAC2 CEBPG ZBED4 GART ATP5F1E ARID1A CCN2 AZI2 AHCTF1 TNFRSF12A GGA3
TMPO SSB RBM34 CSE1L NSFL1C NME1 MRPL36 ARF4 DEFA5 ARCN1 MAP3K2 CAPZA2 REXO4 MATR3 UBE2A RBM47 PDCD6IP PHACTR2 POLR2B IER2 API5 CBR4 SLC35E3 MORF4L1 SAV1
MCCC1 RALGPS2 TOMM7 IGSF9 UXS1 EXOSC2 DDX39B TWNK CASC3 HDAC6 ABCE1 FUBP1 AFDN RAB4A DNAJC7 PDIA5 CNOT7 STRAP RPS3A TRIAP1 HSPA9 PRDM10 TOR3A CLN6 ID2
SMAD2 DCUN1D1 KRT19P2 AURKA TMEM126B TPRKB PSMA7 KRT19 ESRP1 RCC2 UTP3 CDK6 RRN3 SUMO1 SEC23A ABCD3 ALPK3 PSMD2 TM9SF2 WDR46 HEATR5B DCAF13 RRP9 CTPS2 JAG1
SPCS3 PSMA2 PSMD13 PLCB3 LRRC61 COA4 SRPRB MCM2 EPCAM SMPD4 LAMC3 MERTK DNAJC8 UBXN4 BIRC2 PCYT1B RPL15 POP7 TAOK3 CTH FNBP1L SMARCA4 PGAP2 SBDS APAF1
GORASP2 ATAD5 CMC2 CCNL1 POP5 TUBA1A RIMKLB DDX21 UNK TGM3 CHAF1B ATAD2 INAVA SFRP2 CNTLN TTI2 ANAPC13 GABARAPL1 TGFBI SSRP1 POPDC3 ANGPT4 STIL ABCA8 SECISBP2
MAN1B1 PVR GGH IKBKG MCM4 TNRC6A KYAT3 TRMT11 GIPC2 CNOT1 RHEB OXSR1 PHB2 SART3 FGFBP1 NSD2 RRP12 EMSY KIF22 ITGA6 SIX6 GALNT12 OTUD3 NIPSNAP2 ANLN
MRPL27 AXIN2 ADM UBE2N GARS1 PLCB4 NDUFB9 PDCD2 CYP24A1 QTMAN NOL7 CHORDC1 EPHB4 DMAC1 ADD2 NME4 ORMDL2 MRPL30 ERGIC2 ETV5 GYPC TXN LEFTY1 GOT2 PAXIP1
SSR4 WDR26 SLC67A2 CD164 TMEM70 SDAD1 MFHAS1 KIF2C LSM14A CDCA4 DDB1 RDH14 CENPH ABRACL THADA SNRNP27 TM7SF3 COQ7 RPA3 ALPP ALG6 CCNA2 GLDC FGF2 CLDN7
DCTPP1 PNRC2 OSTF1 RBBP7 MIER1 RLIG1 C5orf15 ARF3 ZSCAN2 NDUFS5 RCN2 ARL5B CHRM3 RPLP1 DDX28 HSPB8 ITGAE ST14 BRIX1 MARCHF5 RBMY1A1 EIF4A2 GPX1 USP39 PGD
PGGHG COX6A1 AIFM1 PTRH2 CCDC81 CCDC167 RPS27A BBX DPYSL2 TNC UGP2 MIF LRCH2 MED7 UBE2V1 FBP2 C12orf43 FAM162A SUDS3 DCPH1 COX20 CD2BP2 SH3BP4 RPL31 METAP1
CRYGA PLOD2 RPL23A PSTPIP2 STX6 CYB5B ITPA TARDBP COPB1 PHLDB2 TOMM40L CLUH PCBP2 UBAP2L TOX4 ACTB NMRK2 BCCIP RABGGTB CS ELP1 DBNDD1 PARP1 HSD17B10 CYP2C8
MRPL28 RARS2 PDE6A PPM1G HAPLN1 ALG9 TGIF1 MRPL46 AMT FADS1 GOPC ZAP70 TMEM50A COL4A1 ISCA1 RPL38 ZNF257 EIF3L CDA PSMD12 MGST1 PCDH1 YTHDF3 PES1 ING2
GPC4 RBM26 NCOA3 TP53 TRPC3 HNRNPH2 RPS16 ZNF292 EBAG9 TTTY15 ATP1B3 DBF4 PPP2R3B TOP1 SMG8 BLMH DYNLL1 SENP6 UTP11 SLC16A2 DGUOK SMG5 ZNF614 LRRFIP1 MAK16
M6PR BEX4 GTF2H1 RCN1 ARPC3 POP4 CUL5 PHB1 BTBD10 VANGL2 AIDA HEATR6 NDUFS1 NSRP1 OTX2 SKP2 MRPL50 INTS8 NES BUB1 COPG2 FZD6 CRLF1 NIN ESF1
IGDCC4 APEX2 NIF3L1 REXO2 EGR1 FOXRED1 ECD GTSE1 ACTR5 CILK1 MED23 RPL21 KIAA1549 CNOT8 PLCXD1 PIK3CA SSBP1 TRIM9 MRPL1 TRPA1 SLC1A5 CCNJ THOC7 HIC2 TFE3
LRP6 POLR2L UQCRQ IGF2R UBQLN2 PCNP TMX1 SDF2L1 WAC MPZL1 TEAD1 TRIM45 KNSTRN CAAP1 NAGK SUGP1 WWC2 SLC29A1 ZFAND1 DSN1 IFITM1 IL23A DDX47 IGSF1 PRKX
RAB20 LSM7 CRKL LASP1 TNPO1 MED27 CASK CRABP1 DNMT3A CENPU UBOX5 SET CMTM6 ARG2 RAP1B ABCG2 C10orf88 TRAPPC11 PGM1 DSC2 TEDC2 DERA SETD2 FZD10 PGM2
ARHGAP11A RPL35A BNIP3 MCOLN3 PRMT5 POLG2 ARFGAP1 SLC35A2 MCM5 FXR1 LAMTOR3 MMP2 COXFA4 ATF7IP2 POC1A TTC27 SLC11A2 PSMC1 MFF ATP5F1B OCRL NAA40 DYNC1LI2 DLEU1 EIF2B3
CDK5RAP1 NUP88 CRK CERS6 NCAPG2 TNMD IGDCC3 UBE4B PID1 EIF3H RNF114 ZBTB39 STX10 HSP90B1 PSMA1 FOCAD GRB2 UBC HDAC8 HK1 MOB1A UNG GCA GALNT1 GINS2
AFG3L2 MRPL24 RFK NELFB RHOA ESRP2 ERH F11R DNAJA3 MTREX NAA20 PSMC3IP SALL4 MAP1LC3B PSMB1 GTPBP8 GYG2 VAMP7 PERP DSG2 CUL2 GGNBP2 KAT14 CTDNEP1 CDX1
SKIC8 LSR MRPL15 CFAP298 DIO3 CBX1 PAK1 NUCLEOLIN SNW1 PCDH17 VPS29 SDCCAG8 PGK1 NPM1 ATPAF1 SRP68 PPP4C LAPTM4B MINPP1 ARIH1 FHIP2A NFU1 FKBPL PSMC6 UHRF1
NOP14 RABEP1 TMEM181 STARD3 DHX40 NARF TNPO3 SF3B2 SRSF4 ANXA7 MRPS7 FGF18 CCDC90B CNDP2 JUP VPS33A CRB1 TMEM33 AP2B1 RPLP0 TUBB6 ADAM23 MRE11 DCAF17 CDH1
RNF138 SNX24 NANOG XPO4 VAPB WDR11 TFG PSMB7 POLR1H RPL6 ELAVL1 RPLP2 KEAP1 ACTG1 TRMT5 PCM1 SCARB1 C1GALT1 ENO1 EOMES UBR2 PUM1 CD63 GINS3 POLR3E
ANGEL2 PPA1 MRM3 ABCA7 XRCC5 PSMB3 OLFML2A NAA10 TOMM70 TAX1BP1 PQBP1 SRSF1 DIABLO SPTA1 NHSL3 EOGT CLNS1A PCTP RPL7L1 STX8 PHIP ANXA2P1 RPS20 MT1M PIGS
SLC35G6 POLDIP3 FBN2 UTF1 B9D1 CDK2AP1 PROM1 TSPAN17 INTS2 MAP3K13 PFDN6 ZNF317 EXOSC5 NUP153 ZNF695 SFXN1 ZNF140 RPSA CPS1 MORC4 COPS3 TPI1 MRTO4 MRM1 OR2B6
PCF11 TSLIG3A PLGRKT ARGLU1 CDC50A UFC1 SRP14 CCDC47 AAGAB FUT4 MAGOH SFT2D1 FUCA2 RPS11 ALDOA DNMT3B HMGB2 ATXN7L3 GOLGA7 TCEAL9 OR1D4 FUBP3 GZF1 OSBPL9 PPP5C
NAMPT PORCN CDC20 TMEM14B SNRNP200 UBA3 XRN1 MINDY3 CRYBG1 GPR143 WAPL MRPL44 SNAI2 RPF1 UBE2D1 PRELID1 NUDT15 STX3 APPL2 SEM1 RPL8 OLFML3 RTTN GNL3 SNF8
MAPK12 PPIL1 TNFRSF10B ANXA5 NAB1 LRRC47 MT1B LAMB1 TARS2 LUZP1 GLOD4 MRPS10 RBM27 TBL1XR1 TMA7 ITGB5 TTC22 NIPBL ZNF263 ZNF146 MYDGF TUSC3 USP9Y DKK1 RND2
DHX37 MED1 TAGLN2 UTP6 PITPNB PISD CSRP2 YBX2 NT5C3A NOL11 SPOUT1 GIP SENP7 NDUFB3 PEBP1 TNFRSF21 SIKE1 PDLIM1 UCHL1 CDKAL1 ZNF787 MAP3K4 TFAM ANKRD10 EIF3G
AGGF1 SSU72 NUP93 LRP4 ACTR3 NHLH1 GFPT2 LGALS1 CEP131 SIAH1 ERCC6L TNNT1 MGA STAG1 CSGALNACT2 THAP9 STARD3NL GOLGA6B LEFTY2 ELOVL6 SOD1 AUNIP TRMT112 CRELD1 SNRPF
HMBS SOX2 TCEAL4 BRD9 HMGB3 GSPT2 ZNF3 MID1IP1 TOP2B MKRN1 PSMA4 PITHD1 MTRF1L PIMREG RACGAP1 ADRM1 PDCD11 RNF113A EIF3K CCNH LSG1 PPIB GLRX5 RFC2 TMEM87A
RFC5 NDC1 ZNF134 ZNF271P AGO1 ZNF217 NUP43 VDAC2 WSB2 ERGIC1 NEDD8 VDAC1 SYNRG CCNB1 TRMT61B MKKS EXT2 HNRNPH1 TK1 MRPS35 DIAPH2 CBLC

Study: PMID:16207381
Link: http://genesigdb.org/genesigdb/signaturedetail.jsp?signatureId=16207381-Table1Sa
